# Familial dysautonomia

Organism: Homo sapiens
Source: Orphanet rare diseases and associated genes

A rare hereditary sensory and autonomic neuropathy characterized by decreased pain and temperature perception, absent deep tendon reflexes, proprioceptive ataxia, afferent baroreflex failure and progressive optic neuropathy.

Associated genes (1):
- ELP1 (elongator acetyltransferase complex subunit 1): disease-causing germline mutation(s), PMID:20301359

Identifier: ORPHA:1764
Parent terms: is a Other genetic dermis disorder; is a Autosomal recessive hereditary sensory and autonomic neuropathy; is a Genetic primary orthostatic hypotension; is a Congenital alacrima; is a Rare genetic disorder of the pupil; is a Primary orthostatic hypotension; is a Other dermis disorder; is a Rare disorder of the pupil
